Cell type: Inhibitory neuron, Amygdala
Species: Mus musculus
Database: CellMarker 2.0
Cell Ontology: CL:0008029
Papers: Extensive and spatially variable within-cell-type heterogeneity across the basolateral amygdala. eLife 2020 (PMID 32869744)
Tissue: Amygdala
Condition: normal

Marker genes (2):
- Gad1 (glutamate decarboxylase 1): experiment (PMID 32869744)
- Slc32a1 (solute carrier family 32 (GABA vesicular transporter), member 1): experiment (PMID 32869744)
